# Fluid intelligence test pt1 4935

Organism: Homo sapiens
Source: Enrichr library UK Biobank GWAS v1
Set type: genes mapped to variants associated with a trait
Resource: https://www.ukbiobank.ac.uk/tag/gwas/

Genes (10):
CDH8, IRX1, MRPS18A, SEC61G, SHANK3, SND1, TENT4B, TNPO1, TOM1L1, ZNF536
